WM3772F
Homo sapiens, Harmonizome dataset DepMap CRISPR Gene Dependency

Uveal Melanoma cell line (Cancer Dependency Map)

Link: https://depmap.org/portal/cell_line/ACH-002687
Set type: cell line
Association: gene-cell line associations by sensitivity of cell line to gene knockdown
Measurement: relative cell proliferation

Genes (860):
KIRREL1, AMOTL2, KCNH1, TAOK2, SPRED1, TM4SF5, NPM2, FAM53B, RASGRP3, RBM41, SGCZ, TMEM268, C1QTNF2, BAG2, MC5R, PALS1, GDPD3, CSMD3, NOX4, NDUFV3, ASPHD1, INPP5A, TAS2R19, GPR3, RTN4RL1,
NSD3, AADAC, PAX3, RIC8B, ZDHHC2, ADORA2A, KRTAP26-1, GRK3, PDCD10, ZFPM2, CDK5, PRKCE, HYLS1, PLAA, POSTN, TMEM184B, MPDZ, CEP162, PLCB4, TMEM80, C19orf12, RGS2, SAP30, DHX57, RGS21,
LATS2, BARHL1, TMEM139, CNPPD1, PPM1B, MED13, ANKMY2, CHLSN, ZC3HAV1L, LYPD6B, TMEM69, MITF, LITAF, DENND3, NF2, MSR1, RNFT1, FAM181B, MRGPRX2, IQGAP1, PTTG1IP, TBX6, IPO8, HELZ, SLURP1,
HS3ST5, SOSTDC1, CALM2, SLC26A11, PPP1R16A, ANXA4, CEP120, ASPSCR1, TLCD2, GFRA3, DOC2A, ATP13A3, ATG16L1, CRHR1, TRIB1, MAGEB16, NUDT16, PRKCD, MTCL2, RRM2B, PLCD4, CCNE2, C6, BIN3, NAPRT,
SLC25A24, CYP3A4, NRL, HBQ1, GDNF, PRXL2A, MESP1, PTPRB, MGLL, GALNT2, TFAP2A, SCN2A, YOD1, SEPTIN10, TPRG1, TMEM86B, ZG16, ERVFRD-1, MCRIP2, ADCY6, TCEA3, MAGI2, C2CD5, BBS9, RGS16,
DND1, STK24, CCNI, OR8H2, C10orf105, OR1K1, PTF1A, GNS, BASP1, SYBU, SENP7, SPRED2, HOXB2, TMEM70, PRMT7, GALM, MEP1B, MEF2D, COL25A1, ZBTB9, GPBP1L1, KLHL17, EEF1A2, DEFB134, BABAM2,
AKNA, EFHB, FHIP2B, SIM1, SLC2A3, CREG1, CDK17, ATG3, OR4E2, ZNF430, HOXA3, CNTN3, TRIM16, OR2J2, NAT8, CD300LF, ITGA8, PAX7, CRBN, UCK2, TRIOBP, STX7, TYSND1, VPS37B, INF2,
C18orf32, ADIPOQ, SCOC, LUZP1, XTBD1, CLRN2, DYNC2I2, PRKACB, PHYHD1, XPO4, LYST, PRRC2C, ZNF674, LAPTM4B, LMOD3, KRTAP12-2, UIMC1, OR13C4, VENTX, MAZ, ABR, STT3B, DRC1, MEX3C, TCTN1,
VIM, SLC6A8, DAPK3, PHLDB2, SLC16A5, EGFL6, ATG12, ZNF549, POFUT3, ATP1B1, B4GALT4, HPS1, ALDH3A2, RMDN1, BPIFB3, EPS8, ZNF70, SMIM1, RIC8A, CYS1, ELF2, CYLD, RGS20, NR1D2, IQSEC3,
DUS1L, ZNF764, FBF1, WWC2, HOOK3, MPHOSPH6, MPND, PELI2, TRIM7, DNAJB9, PRRT2, GNAQ, THAP12, OR8J3, ACVR1, CSTB, ITPR1, OTUD6B, HDAC11, TGIF1, UBL7, MYO1D, FAM204A, ZW10, BICD2,
IQSEC2, VKORC1L1, RMND1, ATOH8, DSTN, CCDC28B, EEF1E1, CCDC167, HDIP1, MON2, NDUFS4, GCM1, KCNJ14, UGT2A3, FETUB, TMC1, HES6, OR4C3, GXYLT1, GSDME, CYP2F1, TMEM276, CLEC2D, TIGIT, NOL3,
RBFOX2, ZBTB22, SOX4, ZNF503, YAF2, FANK1, USP34, CRISP3, OR1A2, MORF4L1, ASH1L, SLC22A23, CAMKMT, EIF5A2, PRSS8, CYP2U1, KLHDC3, SET, CFDP1, THAP4, LMTK1, ERAP1, PUM2, SPTLC2, ZCCHC17,
TMEM174, AXDND1, MSRB1, PAGR1, NFE2L1, PGRMC2, CDC42EP4, ZNF18, ERLEC1, SEC14L5, ATG4B, TAX1BP1, DUSP13B, PTP4A2, NMRK1, RNF170, PLEC, PIMREG, B3GNT4, NUP62CL, PPIL6, EXO1, ZNF687, KIAA1671, TNIP2,
VWA7, NGLY1, FSIP2, KRTAP8-1, MYL5, TCTN3, VPS4B, CEP97, MGAM, ZFR, ZC3HAV1, TMEM14B, PLIN3, SLC9A3, RIOX2, CCDC121, XPA, PNPLA5, SOX10, ABCD1, RSBN1L, CREB1, GLB1L2, SPRN, FLOT1,
PCDHGA3, SPTY2D1, CRLF3, PPP6R2, UBE2Q1, HDAC8, PIEZO1, NTAN1, RNF185, TRIM63, OR5F1, USP15, KLHL21, PRADC1, CCDC180, C8orf76, PLEKHN1, AMBP, SWT1, TMCO6, WNT10B, OR13D1, NSD2, STAT6, NLRP8,
DNAH1, GSC2, KCTD15, MDM4, CCDC27, MTMR14, RILPL2, GLI4, TMEM100, ZNF606, BRIP1, CCSAP, PIM3, GARIN4, TMEM131, RASGEF1A, QRICH1, ZNF772, UGT2B7, ANKRD27, EMC2, MAPKAP1, LYZL4, PCP2, UBFD1,
OR5AK2, EFCAB3, TRIM10, CAMTA2, SLC25A10, SHARPIN, NPDC1, RAF1, FRMD6, WDR83OS, SYT7, APBA1, RGS10, OR2M7, TRIP12, HIRIP3, DIPK2B, KIF4B, CBX1, MAPRE1, H4C1, PRR11, TNNT2, PTGES3, GIMAP1,
LRP11, PTPN14, S100A11, CBX5, TRPA1, DISP2, NPHS2, STRBP, TEPSIN, ZBTB37, PSENEN, COMMD6, MEOX1, FUT2, ZNF623, CDH8, ROR1, OR2L5, PPM1G, RITA1, CST11, CLK4, UBE4B, SLC25A2, HPD,
DMAC1, PCSK1N, TUBB3, RIPPLY2, WNT3, CLK1, FANCG, HLF, PET117, MAGI1, KLHL12, REEP4, C1QTNF12, FASTKD4, DCUN1D1, RND3, MED16, ATP2B4, FRYL, RPS6KB1, JPH4, CSAG1, AJUBA, MED23, PPT2,
ARTN, KCTD13, CCDC89, PIP4P2, TUBA8, PIK3C2B, UROC1, CEP295, PAXIP1, KRTAP4-8, ZNF511, ARPC5, CFAP410, NID1, ZZZ3, KRTCAP2, TANC1, CDKN2D, HBE1, CIPC, SPINK7, FKBP14, CEP85, CEBPG, CCDC42,
ZNF24, ARMC6, PLCXD2, TTYH2, NXPH3, CYP11B1, DMTN, ARR3, CYP19A1, SSH3, MERTK, AKT1S1, C5orf34, TRIM50, LDB3, XKR6, KRTAP12-1, DQX1, IFNA2, BST2, NEXN, GNB5, CDKAL1, BMPR1A, TIGD5,
HNRNPUL2, PITPNA, MBTD1, SETD1B, ARID1B, ANXA13, HMCES, ATMIN, LMBRD2, TNFRSF4, GRID1, DSTYK, PSMD10, FLNA, OR52N2, DIO1, AGAP1, ZFYVE19, TRMT1L, ZBTB47, APOLD1, OR2T8, WIZ, IGFBP1, GABRR1,
OCLN, PLIN1, NCOR1, NGB, MSH2, NREP, KCNN2, C16orf54, ZNF695, NAA30, KLHL34, PACRGL, FANCD2, ZEB2, AP3S1, HMGN1, ARHGAP35, TOB1, SCMH1, OR51I2, ASB16, CIB4, PPM1D, CIDEB, DMWD,
CYB5R4, GALNS, OR2T5, ZNF138, CLEC3B, FBXO11, UBAP2L, WDR93, ARMS2, NSFL1C, RND2, H1-4, INPP5B, UGT2B17, N4BP1, MCCC1, TMEM242, RAB5IF, ATXN1L, ATG9A, ENTPD7, ZNF512, CEP152, NEO1, ZNF273,
DUS4L, LRRK1, HAND1, SERPINF1, FANCD2OS, TSLIG3C, TBC1D20, CDCA4, TBXAS1, TMEM97, TMX1, PEPD, ZFX, LGALS9C, INSIG1, TMEM247, BHLHE23, XRCC4, DRD4, WSB2, KEAP1, MCFD2, DDR1, SLC30A3, NAT14,
PPP6R3, ZNF692, SSNA1, SGPP1, ZNF783, CDC42BPA, OR8J1, TMCO5A, MCM8, KRT10, CDCA2, RERG, SGCE, ZBTB12, OR51I1, WNT2B, PCDHB4, RTL6, MMP16, EXOC3L2, CIB1, LRMDA, ANKAR, SP3, TLNRD1,
ABI2, JAZF1, OR2T4, WHAMM, PIKFYVE, SVIL, GCAT, VAV3, DOP1A, MYO9B, FANCF, KLHL11, BRAP, OR1D5, CCDC191, DCAF15, CLEC4D, NDUFV2, ASB14, ZMYM6, CEP135, CD300A, ZNF438, DHRS4, AQP12B,
E2F3, CCDC88A, PTGR3, SPATA21, ZMYND8, NANOGNB, UQCC2, STK38, MIPEP, DHX40, OR5AS1, TPD52L2, PIGN, TMEM165, DIP2B, PSG2, CCP110, AUNIP, MYCL, ZFP1, NDUFB11, MTNR1B, NMNAT1, PCSK1, TSLIG3B,
SLC25A18, GNB2, TMEM263, WRAP73, PHLDA1, MAGEA4, BRCA2, TOR3A, FFAR4, NDUFA10, FTO, CFAP92, CYP21A2, ZNF35, TMEM229A, TRIM49D1, KRIT1, UQCC1, CHAC2, CNOT7, PPP2R2A, RND1, COA1, PBX2, CHKA,
FANCA, ATP6V1G2, TUBB2B, TAS1R2, ERCC4, RBM45, HHIP, DDA1, NRAS, HERC1, SLC25A25, CALM1, SLC30A9, CRYGC, CLPS, KIAA2013, CD300LB, TGFB1I1, PDCL, RHPN1, FUS, POLE3, CLEC4G, LHCGR, PTX3,
TMEM98, CDS2, ZDHHC19, FAM114A2, ATP5MGL, SLC2A5, TMF1, NDUFS3, OR8D4, ING1, SOWAHC, STAG2, ALMS1, KDM5C, PDE6G, CMC2, USP38, HOGA1, SLC2A7, TRABD, CDH26, MKRN3, C17orf58, MC3R, RER1,
CLCC1, MAGEF1, FAM193B, ARL1, IL17D, HCCS, PRAMEF1, NFKBIA, SREK1, SAP130, ZNF142, DRAP1, TTF1, OR6F1, OTUB1, ARHGEF1, ACOX2, ZNF530, PRAG1, MSS51, BSX, BCAP31, GLIS2, ALDOC, HSD17B12,
FIZ1, GPR108, PUS7, SIGLEC11, TMEM108, BEND7, NDUFC1, SKAP1, NDUFB5, LEO1, YIPF7, OR6C70, TMEM74B, DRAXIN, MRGPRX1, RSPH9, XCL1, RICTOR, IFNA4, PRKD3, VPS4A, OR8H3, COX6B2, GORASP2, GPR132,
AP3B1, MAPK3, VTCN1, FRG2B, PRKACA, EMC8, SLX4, NNAT, SNX33, OR10H1, GPC6, SERINC2, FRAT2, CCDC22, EGFL8, PTRH2, SPATS2, COX4I1, ANKRD49, CTDSPL2, RAP2B, ZNF280D, TPRA1, MYNN, DNAJC24,
SMCO4, TMEM181, MRPS9, REV3L, ZNF285, HES2, CD160, EPSTI1, FRG2C, KSR2
